Organism: Homo sapiens
Source: Enrichr library Virus-Host PPI P-HIPSTer 2020
Set type: human proteins that interact, or are predicted to interact, with a virus or viral protein
Resource: http://phipster.org/

Genes (42):
KLK7, ARRB2, KLK12, APP, HPN, KLK2, CTRB1, PRSS3P2, KLK14, FN1, ARHGEF4, SERPINC1, BRCA1, STAT1, TMPRSS11F, SERPINB8, EP300, GRB2, STAT3, ST14, KLK10, CSNK2A1, KLK11, PROZ, SERPINB4,
SERPIND1, F10, SERPINB3, SRC, SERPINE2, PRSS8, EZR, PRSS45P, KLK3, SERPINI1, CTRB2, ESR1, SERPINB1, SERPINB9, CTSG, ELAVL1, SERPINA12

Gene set: Yaba-like disease virus 149R protein (gene: 149R)
